# cytoplasmic translational elongation

Organism: Candida dubliniensis CD36
Source: Gene Ontology annotations
Aspect: biological process
Evidence codes: IEA electronic annotation; ISM sequence model

The successive addition of amino acid residues to a nascent polypeptide chain during protein biosynthesis in the cytoplasm.

Genes annotated directly (130):
- tP(UGG)4: acts upstream of or within, ISM PMID:9023104
- tP(AGG)1: acts upstream of or within, ISM PMID:9023104
- tL(UAA)3: acts upstream of or within, ISM PMID:9023104
- tE(UUC)2: acts upstream of or within, ISM PMID:9023104
- tS(CGA)1: acts upstream of or within, ISM PMID:9023104
- tI(AAU)2: acts upstream of or within, ISM PMID:9023104
- tV(AAC)3: acts upstream of or within, ISM PMID:9023104
- tT(AGU)4: acts upstream of or within, ISM PMID:9023104
- tQ(UUG)2: acts upstream of or within, ISM PMID:9023104
- tD(GUC)5: acts upstream of or within, ISM PMID:9023104
- tA(AGC)5: acts upstream of or within, ISM PMID:9023104
- tR(CCU)1: acts upstream of or within, ISM PMID:9023104
- tH(GUG)1: acts upstream of or within, ISM PMID:9023104
- tQ(UUG)1: acts upstream of or within, ISM PMID:9023104
- tT(AGU)3: acts upstream of or within, ISM PMID:9023104
- tI(AAU)1: acts upstream of or within, ISM PMID:9023104
- tS(AGA)4: acts upstream of or within, ISM PMID:9023104
- tL(UAA)1: acts upstream of or within, ISM PMID:9023104
- tE(UUC)3: acts upstream of or within, ISM PMID:9023104
- tY(GUA)1: acts upstream of or within, ISM PMID:9023104
- tD(GUC)3: acts upstream of or within, ISM PMID:9023104
- tG(GCC)4: acts upstream of or within, ISM PMID:9023104
- tP(UGG)2: acts upstream of or within, ISM PMID:9023104
- tP(UGG)1: acts upstream of or within, ISM PMID:9023104
- tY(GUA)3: acts upstream of or within, ISM PMID:9023104
- tL(CAA)4: acts upstream of or within, ISM PMID:9023104
- tV(AAC)2: acts upstream of or within, ISM PMID:9023104
- tT(UGU)2: acts upstream of or within, ISM PMID:9023104
- tG(GCC)1: acts upstream of or within, ISM PMID:9023104
- tP(UGG)5: acts upstream of or within, ISM PMID:9023104
- tM(CAU)4: acts upstream of or within, ISM PMID:9023104
- tG(CCC)1: acts upstream of or within, ISM PMID:9023104
- tL(AAG)2: acts upstream of or within, ISM PMID:9023104
- tT(CGU)1: acts upstream of or within, ISM PMID:9023104
- tT(AGU)1: acts upstream of or within, ISM PMID:9023104
- tV(AAC)5: acts upstream of or within, ISM PMID:9023104
- tK(UUU)4: acts upstream of or within, ISM PMID:9023104
- tK(UUU)5: acts upstream of or within, ISM PMID:9023104
- tG(GCC)6: acts upstream of or within, ISM PMID:9023104
- tE(UUC)7: acts upstream of or within, ISM PMID:9023104
- tK(CUU)2: acts upstream of or within, ISM PMID:9023104
- tR(UCU)4: acts upstream of or within, ISM PMID:9023104
- tC(GCA)1: acts upstream of or within, ISM PMID:9023104
- tN(GUU)4: acts upstream of or within, ISM PMID:9023104
- tQ(CUG)1: acts upstream of or within, ISM PMID:9023104
- tR(UCU)2: acts upstream of or within, ISM PMID:9023104
- tI(AAU)3: acts upstream of or within, ISM PMID:9023104
- tF(GAA)5: acts upstream of or within, ISM PMID:9023104
- tW(CCA)1: acts upstream of or within, ISM PMID:9023104
- tA(AGC)6: acts upstream of or within, ISM PMID:9023104
- tS(GCU)1: acts upstream of or within, ISM PMID:9023104
- tI(UAU)1: acts upstream of or within, ISM PMID:9023104
- tY(GUA)2: acts upstream of or within, ISM PMID:9023104
- tT(AGU)5: acts upstream of or within, ISM PMID:9023104
- tT(UGU)1: acts upstream of or within, ISM PMID:9023104
- tL(CAA)3: acts upstream of or within, ISM PMID:9023104
- tL(UAA)2: acts upstream of or within, ISM PMID:9023104
- tT(AGU)2: acts upstream of or within, ISM PMID:9023104
- tM(CAU)1: acts upstream of or within, ISM PMID:9023104
- tV(AAC)1: acts upstream of or within, ISM PMID:9023104
- tI(AAU)5: acts upstream of or within, ISM PMID:9023104
- tV(AAC)6: acts upstream of or within, ISM PMID:9023104
- tA(AGC)3: acts upstream of or within, ISM PMID:9023104
- tG(UCC)1: acts upstream of or within, ISM PMID:9023104
- tV(AAC)8: acts upstream of or within, ISM PMID:9023104
- tP(UGG)3: acts upstream of or within, ISM PMID:9023104
- tC(GCA)2: acts upstream of or within, ISM PMID:9023104
- tD(GUC)6: acts upstream of or within, ISM PMID:9023104
- tR(ACG)2: acts upstream of or within, ISM PMID:9023104
- tD(GUC)2: acts upstream of or within, ISM PMID:9023104
- tE(UUC)6: acts upstream of or within, ISM PMID:9023104
- tK(CUU)3: acts upstream of or within, ISM PMID:9023104
- tW(CCA)2: acts upstream of or within, ISM PMID:9023104
- tF(GAA)4: acts upstream of or within, ISM PMID:9023104
- tF(GAA)2: acts upstream of or within, ISM PMID:9023104
- tI(AAU)4: acts upstream of or within, ISM PMID:9023104
- tS(CAG)1: acts upstream of or within, ISM PMID:9023104
- tM(CAU)3: acts upstream of or within, ISM PMID:9023104
- tD(GUC)1: acts upstream of or within, ISM PMID:9023104
- tR(UCU)5: acts upstream of or within, ISM PMID:9023104
- tA(UGC)1: acts upstream of or within, ISM PMID:9023104
- tF(GAA)1: acts upstream of or within, ISM PMID:9023104
- tS(AGA)1: acts upstream of or within, ISM PMID:9023104
- tS(UGA)3: acts upstream of or within, ISM PMID:9023104
- tH(GUG)3: acts upstream of or within, ISM PMID:9023104
- tV(AAC)7: acts upstream of or within, ISM PMID:9023104
- tQ(UUG)4: acts upstream of or within, ISM PMID:9023104
- tV(UAC)1: acts upstream of or within, ISM PMID:9023104
- tS(UGA)2: acts upstream of or within, ISM PMID:9023104
- tK(UUU)2: acts upstream of or within, ISM PMID:9023104
- tN(GUU)1: acts upstream of or within, ISM PMID:9023104
- tH(GUG)2: acts upstream of or within, ISM PMID:9023104
- tA(AGC)2: acts upstream of or within, ISM PMID:9023104
- tE(UUC)4: acts upstream of or within, ISM PMID:9023104
- tG(GCC)5: acts upstream of or within, ISM PMID:9023104
- tL(CAA)1: acts upstream of or within, ISM PMID:9023104
- tK(UUU)3: acts upstream of or within, ISM PMID:9023104
- tA(UGC)2: acts upstream of or within, ISM PMID:9023104
- tS(UGA)1: acts upstream of or within, ISM PMID:9023104
- tR(UCU)1: acts upstream of or within, ISM PMID:9023104
- tV(CAC)1: acts upstream of or within, ISM PMID:9023104
- tV(AAC)4: acts upstream of or within, ISM PMID:9023104
- tA(AGC)4: acts upstream of or within, ISM PMID:9023104
- tG(GCC)3: acts upstream of or within, ISM PMID:9023104
- tQ(UUG)3: acts upstream of or within, ISM PMID:9023104
- tE(CUC)1: acts upstream of or within, ISM PMID:9023104
- tL(UAA)4: acts upstream of or within, ISM PMID:9023104
- tL(CAA)2: acts upstream of or within, ISM PMID:9023104
- tS(AGA)3: acts upstream of or within, ISM PMID:9023104
- tE(UUC)1: acts upstream of or within, ISM PMID:9023104
- tL(AAG)1: acts upstream of or within, ISM PMID:9023104
- tN(GUU)3: acts upstream of or within, ISM PMID:9023104
- tR(ACG)1: acts upstream of or within, ISM PMID:9023104
- tM(CAU)2: acts upstream of or within, ISM PMID:9023104
- tR(UCU)3: acts upstream of or within, ISM PMID:9023104
- tD(GUC)4: acts upstream of or within, ISM PMID:9023104
- tF(GAA)3: acts upstream of or within, ISM PMID:9023104
- tG(GCC)2: acts upstream of or within, ISM PMID:9023104
- tR(CCG)1: acts upstream of or within, ISM PMID:9023104
- tI(AAU)6: acts upstream of or within, ISM PMID:9023104
- tS(AGA)2: acts upstream of or within, ISM PMID:9023104
- tE(UUC)5: acts upstream of or within, ISM PMID:9023104
- tK(UUU)1: acts upstream of or within, ISM PMID:9023104
- tA(AGC)1: acts upstream of or within, ISM PMID:9023104
- tN(GUU)2: acts upstream of or within, ISM PMID:9023104
- tL(CAA)5: acts upstream of or within, ISM PMID:9023104
- tG(UCC)2: acts upstream of or within, ISM PMID:9023104
- tY(GUA)4: acts upstream of or within, ISM PMID:9023104
- tK(CUU)1: acts upstream of or within, ISM PMID:9023104
- tL(UAA)5: acts upstream of or within, ISM PMID:9023104

Genes annotated directly: acts upstream of or within, IEA (4):
- RPP2A (ribosomal protein P2 alpha)
- TEF2 (translation elongation factor EF-1 alpha)
- RPP2B (ribosomal protein P2)
- CAM1-1 (elongation factor 1 gamma domain-containing protein)

Identifier: GO:0002182
Parent terms: is a translational elongation; part of cytoplasmic translation
